# cerebral palsy

Organism: Xenopus laevis
Source: Alliance of Genome Resources disease annotations
Evidence codes: IEA electronic annotation

A brain disease that is caused by damage to the motor control centers of the developing brain during pregnancy, during childbirth or after birth, which affects muscle movement and balance.

Associated genes (2):
- alox5ap.S (arachidonate 5-lipoxygenase activating protein S homeolog): implicated via orthology, IEA based on ALOX5AP (Hsa)
- alox5ap.L (arachidonate 5-lipoxygenase activating protein L homeolog): implicated via orthology, IEA based on ALOX5AP (Hsa)

Further genes annotated to more specific terms (11):
add3.L, add3.S, ap4b1.L, ap4e1.S, ap4m1.S, ap4s1.L, kank1.L, kank1.S, sec31a.L, wdr45b.L, wdr45b.S

Identifier: DOID:1969
Synonyms: congenital cerebral palsy; CP; infantile cerebral palsy
Parent terms: is a Chronic Brain Damage
Child terms with annotated genes: spastic cerebral palsy (11)
